Organism: Aspergillus nidulans FGSC A4
Source: Gene Ontology annotations
Aspect: molecular function
Evidence codes: IBA biological aspect of ancestor; IDA direct assay; IEA electronic annotation; ISS sequence or structural similarity

Genes annotated directly (10):
- ANIA_00767 (putative small nuclear ribonucleoprotein (LSM7)): contributes to, IBA; IEA | enables, IEA
- ANIA_01495 (putative small nuclear ribonucleoprotein SmG): contributes to, IBA | enables, IEA
- ANIA_02847 (translin): enables, IBA; IEA | contributes to, IEA
- ANIA_06695 (protein nmdA): enables, IEA; ISS PMID:16963627
- ANIA_10719 (U4/U6-U5 snRNP complex subunit LSM6): enables, IBA; IEA | contributes to, IEA
- ANID_20006 (LAGLIDADG endonuclease): enables, IDA PMID:10512698; IDA PMID:11350164; IDA PMID:11991637; IDA PMID:12654010; 2 more
- cwc15: enables, IBA; ISS
- LSM3: contributes to, IBA | enables, IEA
- LSM5: contributes to, IBA | enables, IEA
- set1 (histone methyltransferase SET1): enables, IEA; ISS

Genes annotated directly: enables, IEA (152):
ANIA_00592, ANIA_06007, ANIA_00695, ANIA_03578, ANIA_01957, bbp, mrd1, ANIA_05741, ANIA_08491, ANIA_00757, ANIA_03313, ANIA_04794, ANIA_03739, ANIA_10173, ANIA_00843, slt11, ANIA_07480, ANIA_05441, ANIA_10416, ANIA_04398, ANIA_10164, ANIA_06074, ANIA_04087, ANIA_10537, ANIA_06171,
ANIA_04803, ANIA_01080, ANIA_09090, ANIA_04978, ANIA_10175, ANIA_08038, ANIA_03411, dbp10, ANIA_00142, ANIA_08073, ANIA_10807, rny1, ANIA_01045, ANIA_10561, ANIA_06142, ANIA_06165, ANIA_00570, ANIA_05802, LSM4, ANIA_10924, ANIA_00109, hex1, ANIA_04015, ANIA_00968, ANIA_04086,
ANIA_01517, ANIA_05779, ANIA_06060, AN3055, ANIA_00282, tif32, cwc2, ANIA_00505, ANIA_09151, ANIA_03657, tif35, ANIA_08712, ANIA_04546, ANIA_05997, ANIA_04330, vip1, ANIA_00997, ANIA_10071, ANIA_10276, yth1, ANIA_00189, cyp6, ANIA_06676, ANIA_04093, ANIA_05817,
ANIA_00072, ANIA_08055, ANIA_03953, ANIA_03413, ANIA_01215, ANIA_05164, ANIA_11250, ANIA_10963, ANIA_00967, ANIA_00984, ssdA, ANIA_09207, ANIA_04412, ANIA_02989, ANIA_01802, ANIA_07456, ANIA_10228, ANIA_09362, ANIA_08191, ANIA_05009, ANIA_04468, ANIA_05962, ANIA_04285, ANIA_10941, prt1,
AN7540, ANIA_00874, ANIA_10257, ANIA_03072, yme2, ANIA_07700, ANIA_00625, pan3, ANIA_00105, ANIA_04748, ANIA_04865, ANIA_07350, ANIA_06903, ANIA_07474, ANIA_07706, ANIA_04889, ANIA_08015, ANIA_03156, ANIA_03170, ANIA_02068, has1, ANIA_10936, ANIA_01519, prp8, ANIA_01448,
ANIA_01055, ANIA_05114, cbf5, ANIA_06919, ANIA_00917, ANIA_06256, ANIA_04505, pab1, ANIA_04799, ANIA_08276, ANIA_05875, ANIA_08268, ANIA_09406, ANIA_06681, ANIA_06735, ANIA_06587, ANIA_01340, ANIA_04043, ANIA_10474, S10a, pno1, ANIA_01723, nip1, ANIA_10010, ANIA_01325,
abd1, ANIA_04665

Genes annotated directly: enables, IBA; IEA (43):
ANIA_07935 ANIA_06629 dps1 ANIA_10406 ANIA_04617 ANIA_04943 ANIA_04346 ANIA_04760 ANIA_06698 nop12 rat1 ANIA_07107 ANIA_10966 ANIA_05337 ANIA_11162 ANIA_00745 ANIA_05520 ANIA_04850 ANIA_10574 ANIA_00728 cwc22 ANIA_06331 ANIA_01122 ANIA_01288 csn12
ANIA_07503 ANIA_10848 nop9 ANIA_04581 ANIA_06082 ANIA_10590 ANIA_04431 ANIA_05268 ANIA_01319 ANIA_03427 ANIA_10740 ANIA_03082 ANIA_00646 stm1 ANIA_02007 ANIA_01188 ANIA_02105 ANIA_06501

Genes annotated directly: enables, IBA (60):
ANIA_00046, ANIA_00074, ANIA_00133, ANIA_00834, ANIA_01166, ANIA_01172, ANIA_01249, ANIA_01363, ANIA_01466, ANIA_01486, ANIA_01758, ANIA_01773, ANIA_01880, ANIA_01944, ANIA_02138, ANIA_02153, ANIA_02268, ANIA_02737, ANIA_03012, ANIA_03038, ANIA_03367, ANIA_03653, ANIA_03706, ANIA_03812, ANIA_03921,
ANIA_04032, ANIA_04475, ANIA_04721, ANIA_04742, ANIA_05014, ANIA_05204, ANIA_05532, ANIA_05627, ANIA_05702, ANIA_05827, ANIA_05839, ANIA_05865, ANIA_06200, ANIA_06266, ANIA_06334, ANIA_06494, ANIA_06564, ANIA_06585, ANIA_07003, ANIA_07014, ANIA_07246, ANIA_07665, ANIA_08176, ANIA_09468, ANIA_10055,
ANIA_10194, ANIA_10349, ANIA_10545, ANIA_11052, erdS, esf2, rpL3, sonA, tif34, ysh1

Further genes annotated to more specific terms (160):
acoA, AN1951, ANIA_00076, ANIA_00116, ANIA_00158, ANIA_00228, ANIA_00247, ANIA_00262, ANIA_00266, ANIA_00305, ANIA_00428, ANIA_00446, ANIA_00450, ANIA_00470, ANIA_00643, ANIA_00647, ANIA_00705, ANIA_01013, ANIA_01030, ANIA_01228, ANIA_01312, ANIA_01334, ANIA_01380, ANIA_01408, ANIA_01468,
ANIA_01521, ANIA_01635, ANIA_01666, ANIA_01711, ANIA_01770, ANIA_01776, ANIA_01913, ANIA_01923, ANIA_02014, ANIA_02057, ANIA_02139, ANIA_02147, ANIA_02226, ANIA_02420, ANIA_02437, ANIA_02734, ANIA_02759, ANIA_02992, ANIA_03135, ANIA_03223, ANIA_03339, ANIA_03702, ANIA_03753, ANIA_03824, ANIA_03919,
ANIA_03938, ANIA_03995, ANIA_04232, ANIA_04433, ANIA_04456, ANIA_04460, ANIA_04470, ANIA_04494, ANIA_04580, ANIA_05001, ANIA_05010, ANIA_05111, ANIA_05119, ANIA_05124, ANIA_05443, ANIA_05662, ANIA_05685, ANIA_05715, ANIA_05793, ANIA_05911, ANIA_05927, ANIA_05992, ANIA_06036, ANIA_06042, ANIA_06070,
ANIA_06085, ANIA_06111, ANIA_06146, ANIA_06244, ANIA_06253, ANIA_06302, ANIA_06495, ANIA_06507, ANIA_06526, ANIA_06604, ANIA_06651, ANIA_06679, ANIA_06893, ANIA_07361, ANIA_07479, ANIA_07492, ANIA_07554, ANIA_07714, ANIA_07746, ANIA_08001, ANIA_08045, ANIA_08210, ANIA_08225, ANIA_08246, ANIA_08254,
ANIA_08330, ANIA_08704, ANIA_08724, ANIA_08834, ANIA_08853, ANIA_08867, ANIA_09398, ANIA_09465, ANIA_10052, ANIA_10161, ANIA_10195, ANIA_10200, ANIA_10285, ANIA_10353, ANIA_10393, ANIA_10409, ANIA_10450, ANIA_10454, ANIA_10475, ANIA_10498, ANIA_10551, ANIA_10712, ANIA_10769, ANIA_10771, ANIA_10798,
ANIA_10943, ANIA_11022, bfr1, cipB, clu1, dbp2, dbp3, dbp5, dbp7, ded1, dhh1, erb1, fal1, gisB, lea1, loc1, los1, lysA, ncs2, nop58, nop7, orsE, prp28, rna14, rse1,
sik1, slu7, spt4, spt5, sub2, trm10, trm8, utp10, utp25, vts1

GO term: RNA binding
Binding to an RNA molecule or a portion thereof.
Identifier: GO:0003723
Parent terms: is a nucleic acid binding
Child terms with annotated genes: tRNA binding (27); RNA cap binding (8); G-quadruplex RNA binding (1); double-stranded RNA binding (7); single-stranded RNA binding (24); mRNA binding (122); 7S RNA binding (5); snRNA binding (19); rRNA binding (38); snoRNA binding (22); ribonuclease P RNA binding (2); pre-mRNA binding (10); telomerase RNA binding (4); lncRNA binding (1); GU repeat RNA binding (1)
